microRNA set: ZNF776
Species: Homo sapiens
Database: miEAA, miRTarBase mature

microRNAs (12):
- hsa-miR-125a-5p
- hsa-miR-192-5p
- hsa-miR-215-5p
- hsa-miR-218-5p
- hsa-miR-340-5p
- hsa-miR-361-5p
- hsa-miR-3660
- hsa-miR-4474-5p
- hsa-miR-4526
- hsa-miR-6719-3p
- hsa-miR-6730-3p
- hsa-miR-92a-3p
